Carcinogenesis (part 1 of 2)
Homo sapiens, Harmonizome dataset DisGeNET Gene-Phenotype Associations

Link: https://www.disgenet.org/browser/0/1/0/C0596263
Set type: phenotype
Association: gene-phenotype associations curated from genetic association studies
Measurement: genetic association by data aggregation from genome-wide association and other genetic association studies

Genes (5438):
BRCA2, POLK, ROBO2, GINS4, IL32, CFTR, NSUN2, JCAD, PTGDR2, AMELX, ERBB4, SELENOH, TNFSF15, SNCG, LEF1, WWC1, MAP3K21, HAMP, EZR, PDGFB, DLGAP3, TEX11, RBP4, TMEM97, GBA1,
MERTK, P2RY1, HRAS, FFAR4, SCUBE1, AGO2, SRSF1, SFRP5, BTK, PHC3, TIMP4, ANGPT2, GHR, BSND, FOXP1, BRD9, ACE, MUC3A, NLRC4, PCBD2, FGF3, SIGMAR1, MARCKS, SLC3A1, USP6,
RNF115, SULT1A1, ATP5F1B, KEAP1, EMP3, IGF1, RHEB, SLC25A20, PMAIP1, MARCHF7, ERAS, POLDIP3, PRKCZ, PPP1R9B, MB, NSFL1C, DOCK5, FGF7, PPA1, TERF2, MYBBP1A, MLKL, EZH1, DNAJC9, SALL3,
DDX39B, SLC22A3, ADRA1A, FERMT1, MAP2K3, PAK6, P2RX6, SYVN1, PSG2, PABPC1L, BIRC7, FLT1, ACVR2A, COMP, PGK1, BMI1, FBXL7, GOT2, AHCY, ENDOD1, GFI1, GPC5, ARHGAP18, MTMR3, NUP37,
PKP1, IL1R1, BUB1, RBM3, GIP, UVRAG, NTNG2, GEM, CDC5L, TRIM13, PCBP1, S1PR1, HK1, LRRC28, KDM4A, COMT, MACC1, PDHA1, IDH1, RASGRP3, KLC1, ZBTB17, ZBED6, GRN, LAPTM5,
USP44, PRDX1, RGS19, NCOA2, PTMA, SYT7, MIA, COX14, NONO, NIBAN1, CLIC1, MED12, PSMA7, PINK1, NDRG2, KCTD20, MTFP1, STAR, PUM1, SLC29A2, CPT1C, TFCP2, FMO5, LMX1B, SEPTIN9,
CLCA2, WFDC1, PTPA, MBNL3, IL9, MBD2, CAND1, SLC39A3, PABPC1, PRODH, HNRNPM, ARRB1, MPP3, HEATR6, JTB, GID8, SLC20A1, USO1, SPIDR, TRIM21, PPP1R14A, PLA1A, PTH2, NRIP1, ZFHX3,
ELAVL1, HPN, CYBB, CTCF, ZNF763, NCOA1, NUCLEOLIN, CYP2B6, SELENBP1, NIT1, LETM1, FMR1NB, CPN2, CDH11, SREBF1, MT-CO3, MPZL2, PIK3CG, TSC1, DOCK3, RALGDS, CASP3, FAM168A, RAB6B, SSX1,
CHMP2B, SPAG5, H4C5, SSX2, YTHDF1, CEND1, SLC44A1, LMO4, AKIRIN2, RP1, SRSF9, MESP1, VANGL2, TSPAN3, PDIK1L, HNRNPU, CELF1, MIIP, SDHA, ZNF384, ZNRF3, PCGF2, DNAH8, MRGPRX3, H3-3A,
TMEM209, CREB5, HSPB3, SLC5A5, CAPZA1, CCN1, RHO, CBFB, DYNC1I1, COX8A, ANXA9, BCO2, CXCL13, IL7, AXL, TSNAX, GLRX3, TCEAL1, RXFP1, JMJD1C, ELF1, RPA3, BCAP31, GPSM2, FTHL17,
CRTC2, SLC8A1, MTBP, LAMTOR2, U2AF1, SPANXA2, CD47, KCTD12, GNAI3, RASD1, ACLY, GPR137, RBM5, TASP1, NEIL1, NCKIPSD, MAP4K4, SOS1, CPSF4, BSG, LMAN1, PAX9, CPOX, USP5, DDR1,
SCARA3, RIPK1, LAIR1, PFKP, PRSS8, INTS3, ARMC5, COMMD3-BMI1, RXRG, AURKA, UNC5D, TREM1, OTP, RUVBL2, PKM, CUEDC2, AKR1A1, PRC1, PMEPA1, BMP3, CDK8, DAP3, CRY1, SORD, PTPRH,
CRABP1, RECQL5, GPT2, TLR2, PRKCD, CCNC, TMEM52B, CPN1, AMER1, GREM1, PTX3, RAD9A, OTUD4, SCAI, ZNF277, PRDX6, GALNT3, AR, SFRP4, HAVCR2, GGCT, FOXH1, MSX2, MTG1, CEP112,
ZMYM5, VSIG1, ERCC2, MAP3K8, THRA, PLD2, DHRS1, HFM1, SETBP1, TM7SF2, MT1M, RPL29, UCHL5, GHRHR, CLN3, PNP, EYA1, QSOX1, CD82, HOXB9, PDLIM7, ANAPC7, RECK, PACC1, FOSL2,
MXD3, TRIM52, DLD, DMTN, BIK, EMSY, CBS, MARCHF8, NHERF1, DPP4, ABCA4, CIP2A, RPL24, PPP1R12B, SLC52A3, LGALS4, BIN1, VIPR1, SALL2, NAMPT, CSH2, ITGA5, TACC1, SULT2B1, MIA3,
TRIM49B, CYP11B1, LIG4, CXCL16, IRF8, ARL13B, CDC37, ACOX1, CAB39, NR3C1, FGL2, TRAF3IP2, ANGPTL4, PTCH2, MICAL2, PTPRG, IKBKE, OGG1, ROCK2, IGFBP2, DRG1, ADA, SYTL3, KAT2A, IRS1,
FBXO11, CBX8, CTSD, HOXC8, BOP1, CDK16, APPL1, ST7L, USE1, GAB1, RPS27L, PRKCG, RIOX2, LHX1, SIM2, IRF4, KDELR2, CYP2C9, UCHL1, TAFAZZIN, SYBU, IL1B, CCL18, ANAPC11, GDF2,
XIRP1, SLC4A7, PNPLA8, RRAD, TRAF2, H4C1, CENPW, PCSK9, QRSL1, BTRC, HGS, ATN1, EPM2A, TOPBP1, IFNG, ACO2, KLRK1, RPS6KA6, BAG2, LMTK3, RAC1, FBXL2, CTPS1, EML4, RELA,
FUT4, PKNOX1, EZH2, EWSR1, COL18A1, CYP3A4, FPR2, NTNG1, ZFP90, KDM2B, PALB2, MTDH, FZD7, SOSTDC1, PRMT2, CCNT2, PGR, SCEL, ADGRE5, CASP9, AIRE, SOX7, HNRNPC, PDS5B, RET,
WNT5A, S100A1, LARP1, ABCG1, MAP2K6, PHOX2B, STAT4, SDHAF2, LZTFL1, EIF3M, TRPC6, MUTYH, R3HCC1, CHI3L1, EPRS1, MS4A8, CXCL12, LRP1, BFAR, ALKBH2, MVD, NKX6-1, PTGER2, LCP1, SERTAD1,
OTX2, CEACAM6, EN2, ELAVL2, GNL3, RMDN3, NRG1, ETHE1, PLCB3, TXNDC5, CCKAR, PPP2R1A, LTBP2, RALA, SLCO3A1, BLM, PA2G4, FOLR1, PTGS2, ICMT, SMYD5, MMP12, ACP5, GPR68, THEMIS2,
DVL1, METAP1D, HSPD1, ST3GAL2, KCNH4, RPS6KA5, CD27, PRDM4, TBCB, ALG1, PTPN6, TMEM9, HOXA13, KNG1, VTN, PDCD6, GPRC6A, RAB3D, KIF4A, TRIM45, RELN, CD70, BCLAF1, HLA-C, SCLY,
F2RL3, CDK2AP2, GMPR2, MIEN1, GPR35, VASP, JAK2, UCN3, STK31, INTS10, IL19, ARG2, CFP, FGF19, WBP2, DSC2, PPARD, FBLIM1, HERC4, ITGB4, GLO1, PLPP4, CCDC54, ZNF280A, ZNFX1,
CCL5, MRGPRX4, UGT1A1, TIPE1, CCDC170, TRIM24, BTG2, XIAP, JPT1, TLCD3A, RTRAF, CST3, CABYR, ARL4C, RPRD1A, DGKG, MPEG1, SOX18, PIWIL2, LSS, PDS5A, OIP5, DUSP1, RPS15A, CDK12,
PKN3, KANK1, CXADR, TBL1Y, CARD11, LPAR2, PAF1, CFH, SPRED1, PTGIS, P2RX3, ITGAV, NODAL, THUMPD1, PLK2, SPIN1, USP11, TRA, ST8SIA4, GABPB1, PTPN1, ATP2B1, CDH13, RPS27A, ATP1A1,
HMGCS2, ADGRG1, CAVIN2, ILKAP, EXOC2, FAP, SOCS7, RNASE1, TIMM8A, TTN, RNF7, SMAD7, IQGAP1, KDM5A, SEC23A, ITLN1, ERLIN2, ASCL2, AKAP11, TRPM8, CD2, CLDN18, CDH1, BPHL, ADCYAP1,
ADCY10, BHMT, PADI1, CD200, MACROD1, TP73, IGF2BP2, PRKCSH, SRRT, SLC16A3, GZMB, FKBP4, TST, CPA4, ARRB2, ST3GAL4, SETD3, SLC2A4, MT1E, FAT3, S100A6, GLRX, CDK1, APOBEC3B, FGB,
CFL1, OPA1, ATR, IKBKG, AJUBA, RANBP9, CDH19, USP17L28, ASPA, COL8A1, TRIM44, IL11RA, SOX3, GSTM4, RTKN2, TMEM54, HEXIM1, STAG1, CAV2, HOXA9, RNF138, PRDX2, ARID1A, EXT1, TAB3,
EIF2S1, MUC7, PGD, SMAD2, NUP88, SEPHS2, PPP1R7, CREBRF, IL25, PPIB, SART3, MATK, AREG, GP9, ADAMTS9, SOD1, FOXA1, VOPP1, FCGBP, TRAF4, UBE2Q2, HEY2, FOXK1, ERBB3, RRN3,
IGF2R, MLLT3, EIF6, AGR2, HIF1A, PLCE1, TUSC3, BCR, AFAP1L2, S100A16, TBX15, TIAM2, IP6K2, RAB20, PNO1, SPZ1, DOK2, FUT2, CLDN1, TET1, WIF1, S100A7, GLI1, LOX, MORC2,
CDCA5, ZBTB20, DKK4, NR0B1, ALDH2, EFNB1, ETV4, HOPX, FANCF, TKT, LIPC, IGBP1, CIB2, STARD8, PPP2R5C, PPARG, CST6, ATF1, TERT, LRIG1, RNF180, SOCS2, CPT2, POLD1, IGF2,
PLCL1, MAMLD1, SMN1, PTGDR, ADARB1, DUSP10, RPS6KB1, SLIT2, CNR1, FUBP1, PAX6, CCN2, GUCY2C, TNFAIP3, SDHB, PFKFB2, CTSZ, CAV1, RBMS3, CAT, JAZF1, ALPP, FMNL1, SPDYA, CDK2AP1,
SHH, MRPL33, DOCK1, UGT1A7, PHB2, AKAP1, PGAM1, IL18R1, DPYSL2, PRSS55, CHFR, DNLZ, GSDMC, ABCC3, SREBF2, NR1I3, IRF5, DCDC2, CTDSP2, BAK1, ITPRID2, SRSF3, BCL6B, DISC1, CRISPLD2,
FBXW10, DIRAS3, SLC11A2, NCR3LG1, LY9, BHLHA15, PLEKHO1, CADM4, ISL1, JMJD6, SLC39A6, DOT1L, RYBP, TPD52L2, FRK, IL20, CD24, RGS6, GSK3A, DSG1, KLK7, TMPRSS3, SGCG, C1QTNF6, PRAME,
IL17C, CKMT1B, TERF2IP, ABI3BP, CDKN2A, OGN, SLC9A1, PDXP, TBX2, MEIS1, MGLL, MSI1, FBXO39, CYP27B1, AQP1, TAT, TRIAP1, CP, RHBDF1, KIF14, ING1, MGP, DRD2, ALDH1B1, CBR1,
NAP1L1, ALOX15, GCG, JADE1, NUAK1, TTK, MAGED4B, KISS1R, DUX4, P2RX1, TSPAN31, HNF1A, KCNMA1, CUL3, NFAT5, CRY2, RSF1, BCL9, WNK2, MARCHF5, RICTOR, ATP6V0A1, ACP2, LGALS3BP, NOP16,
PPIF, RUNX2, OSGIN1, UNC45A, SOX11, INTS1, SMAD3, DCC, CEL, PRR5, TP53I11, RABL6, EDIL3, FOXC2, GLS, BEX1, TLR3, PTPRJ, CAB39L, FLNB, NADK, AZGP1, USP9X, SFPQ, KYAT1,
SLC52A2, IFFO1, WIPI1, RAD18, UBE2O, TAF1B, NPR1, CD55, NLRC3, AICDA, GDF3, GSN, PML, P4HB, LGI4, KDM5B, SNIP1, GALC, TFDP1, MRE11, NCOR1, RNASEH2A, NEFM, GET1, ARMCX1,
ZFP91, TACR1, KIF3B, MSL2, NSG1, SPN, SCAND1, F9, GNAI2, TBX19, RIN1, RPL23, CETP, SHOC2, NES, PTPN11, ARHGEF10, RENBP, ZEB2, TXNRD1, TRIB1, CRABP2, SETD2, ZDHHC9, NRCAM,
UBE2D3, COMMD1, PDE4D, PC, PMS2, ZNRF2, ZNF629, ARID3B, HP1BP3, PALLD, SLCO6A1, LYPD5, ACSL1, CELSR3, CCDC80, CHKB, CRNN, DIO1, TBC1D7, CDKN3, SHCBP1, ABCC4, BRD2, RBM14-RBM4, GRAP2,
S100A8, TGFBR3L, KIN, ZNF331, RGCC, CCDC34, CCN5, IGFBP7, APAF1, STK38, CD80, THBS1, CUZD1, PIK3CB, RAB11FIP1, SOHLH2, TPT1, RAE1, ITK, LGALS3, PLG, PSMB6, RAB36, FRZB, ERBB2,
APOBEC3A_B, MTUS1, HSPA2, RAD52, RRAS2, KIF2C, PRDM5, ZNF444, SERPINB3, MMP11, SNW1, SPON2, PSMD4, PYCR1, CIAPIN1, KIF22, ADAM23, KIR3DL1, PTPRO, ATF6, TOB1, GPR101, NOTCH1, PAX3, HAS1,
SEPTIN2, CTAG1B, BCL11B, UTRN, FGF18, BIRC6, ENO1, ISX, COL7A1, FYN, CLCA1, HOXB13, PPEF1, LIMS1, WFDC2, PHGDH, NUTM2D, ACTG2, MMP10, GCLC, TEX10, ABCC11, RAB9A, DHODH, WDFY2,
IFI30, ONECUT1, UGT1A4, FYRD1, VAV2, ICAM5, FST, BID, SUGP1, KMT2B, AGTR2, SLC35A2, MAGED1, SACK1H, PDGFRB, BTBD7, VNN1, SYT1, MPPED2, CASP1, PRKACB, OXER1, PRMT1, SEC14L1, PRDX3,
LGMN, H4C13, CCN4, WNT2B, NRDC, RTN4, CKS1B, MYB, HIF1AN, MMP7, SNRPG, SDHC, CALD1, TRDMT1, SOCS6, BRCA1, AMPD1, INPP4B, APEX1, UPF1, ST14, POU1F1, DDX27, LSM2, MT-CO1,
CTSS, UBA2, ZNF609, ETV5, ITIH5, SLC33A1, REV1, RASSF9, DAPK1, CDCP1, KIT, TNNI3K, USP15, OPN1SW, FOXD2, RECQL, CUL4B, BAMBI, GATA5, MTHFD1, MLPH, NR4A2, DEPDC1, FLII, PASD1,
FBLN5, OPRM1, ASPH, MAPRE1, CDIPT, GGH, ZKSCAN1, RNF6, ZNF44, GRHL3, SHMT1, RASAL1, NEDD9, AKAP12, ZMYND10, NAA10, SP100, BRMS1, KMT2A, MEX3D, ESPL1, CREBBP, TFRC, CSF1R, KIF23,
ATOH8, ABCB1, TTC4, LTB4R, CCNE2, GPRC5C, RAB23, GDF9, PHLDA2, PAH, CEMIP, CCNA1, SKA1, TMEM45B, HOXC10, AHSG, PLEK, LARS2, TPP2, CRAT, HNF4A, TP63, RAF1, LPO, MYO6,
FAH, GBP6, LIN7A, ADAM12, KAT2B, SENP3, KLF7, GFAP, NFIB, ARL6IP5, ZMPSTE24, IRF2, APOBEC1, ATP5IF1, POLR3E, OLFML3, PRKACA, MSR1, ADH4, GYPB, DCP1A, INPP5D, ZNF654, NOX1, GDF10,
SMCHD1, REG3G, IL17RB, PTP4A2, PTCH1, PRKAA1, MAP2K5, UBE2V1, GATAD2B, ALPK1, DEFB103A, MARK1, DPEP2, USP22, C5AR2, TOPORS, SLC12A5, TBCC, E2F6, LMO1, SDS, RAB22A, MAML1, SIX3, PDLIM4,
USP54, CBX2, PTK2B, USP10, MEF2A, IFNA2, CHUK, DLGAP5, RGL2, TTYH2, STIL, PRPF31, SCN7A, POU4F2, GOLGA2, GPX1, PRB4, MSTO1, MCL1, TRIB3, TUBA3D, CPT1A, STK17B, GNG7, EDA2R,
PAWR, CRIP2, PTAFR, CCL4, DEFB103B, CDK5, SHMT2, SMYD4, CSF1, AK6, CCNG1, TMEM168, CSNK2A1, TIMD4, SMG1, DIXDC1, FLOT1, FANCD2, GDNF, UNC5C, PLA2G6, LAPTM4B, RIPK4, TPCN1, CD46,
CTRL, TMSB10, HOXC6, CEACAM7, VGLL4, WNT11, AKAP10, SMR3A, AKAP9, UPK2, SMARCD1, ADGRL1, RAD51B, ZHX1, USF3, REST, TSTD1, GPR161, AKR1C2, PDSS2, SLC25A1, CALM2, SULF2, FUS, MYCL,
VASH2, AATF, LAMC2, VHL, NOG, PPM1D, MDH2, SSRP1, ARID4B, MCRS1, TCF21, CRB3, PPP1R10, ADAMTS14, RCC1, IL17RD, AGMAT, ERO1A, FBL, H4C11, RNF8, DDIT3, PSMD7, TIPE2, CMTM8,
RUNDC3B, HTR1A, RCC2, PRNP, MAPRE2, TRIP6, APEH, HECW1, OFD1, KSR1, TIMP3, BATF2, FLVCR1, PPOX, SLC39A2, PSCA, SPP1, SCGB2A2, CRIPTO, PTPN2, STOM, ABRACL, UBE3A, HSPA4, RAD51,
CAD, SEMA6A, CPEB1, HTRA2, EIF3I, LPAR5, SPRR2A, ACKR2, MAF1, ASF1A, MT1X, JARID2, HPX, CSPP1, DUSP3, PAK4, AQP5, HAVCR1, NFE2L2, TNFRSF10B, ECHS1, USP43, PSME2, PLAG1, RORC,
PDK4, HINT1, BRINP3, PSMC2, STYK1, VRK1, DGKZ, ANKRD1, BCL10, UTS2, UBE2Z, DCLRE1C, EIF2S3, CD59, LATS2, KLB, CYP3A5, MAP3K14, PADI2, XDH, SETDB1, ATP6AP1, TNRC6A, MAGED2, SOX5,
COL1A1, FGF1, EIF4A2, NUP98, PIGK, PIGR, ENC1, TPD52, USP17L27, SSX2IP, PSMB4, HEMGN, NCKAP1, ABCB11, AKAP13, NPC1, FOXN3, NPR2, CCAR2, IL4, DLGAP2, CUL9, COL25A1, FOXF2, H3C10,
MELTF, NEUROD1, SLU7, PREX2, LDB1, MPO, RAPH1, SLC34A2, SLC52A1, CAMP, IFNA1, USP18, PIK3IP1, PIWIL4, CLTC, ZNF268, CDC6, DST, BCL2L1, PGRMC1, IFNA17, SMARCA2, IL6, XPA, RAB14,
CLEC5A, SYNE1, SPARC, SCGB3A1, SAFB2, SNED1, COL1A2, PAK3, LRWD1, HMGB4, CLOCK, TPX2, HUWE1, P4HA1, NUCKS1, HM13, MAU2, ZC3H12A, MAOB, E2F4, GYPA, FOLH1, HPR, SIPA1, POLD3,
SRPX2, EIF2AK3, SLC2A3, BCL2L10, NEURL1, HPSE2, LOC102723407, RARA, H4C6, TRAF3, LINC02210-CRHR1, TMSB4X, KDR, CDKN2B, PBX1, ARHGEF7, COL11A1, CALM3, ADAM9, IDH2, CHRM3, TBPL1, JUNB, NDRG3, WRN,
MBL2, DDX1, CSNK1E, GALNS, H3C11, PSG9, SHISA3, PIAS3, DLX4, AURKC, POU2AF1, RBM38, FRMD5, CHD1, DNM1L, UTP14C, ESR2, TLL1, LLGL2, CXCR4, OPCML, KL, SIRT7, KDM4D, NUAK2,
TMEM238L, TNK2, EMX2, CT55, SEC14L2, WDR62, SERTAD2, MAP1S, HELZ, SELENOF, MRPL58, CLDN3, SLC7A5, IQGAP2, TMEM119, TSPY10, CD40LG, EREG, PEDS1-UBE2V1, MUC1, CISD2, SOX4, SRSF10, ZNF217, CHRNA5,
CLEC7A, MPST, EEF1A1, WLS, UGT2A2, THSD7A, SH3BP4, FAM53A, CXCL1, FLNA, LMNB2, KLF14, CTSK, HLA-E, EXO1, TSPO, TRIM37, PTK2, ASXL2, CDT1, GLB1, KIF20A, GATA4, PIM1, HAGH,
HES6, LRG1, DACH1, FGF21, BCL3, NLRP3, PIK3R2, LIN28B, ESR1, SDHD, SELENOT, ARSA, ST6GAL1, H3C8, CROCC, STING1, EDA, NLRP2, IFNA13, EP300, CBFA2T2, H3C4, TRAIP, CR1, COL5A1,
WNT9B, EYA2, CTNNBL1, TNFAIP8, TFAP2B, MYD88, PLD1, TNFSF10, SOX1, PROP1, GUSB, MMS22L, ZSCAN1, WDR5, IFIT2, FABP6, EMC6, PLA2R1, TIE1, ALB, HLA-DOA, AP3D1, RPS13, CIAO2A, G0S2,
HPD, HSPA5, TMPRSS11B, DHX9, ZNF569, ETV7, XBP1, CHCHD5, LRRC26, APC, LPA, BLACAT1, DIABLO, PAEP, TICAM1, IL7R, DSG2, REG1A, PAX4, RPL22, RMDN1, CDK5RAP3, H2AX, INA, TRPM7,
PPIA, CAPN2, MUCL1, CPS1, ABHD5, DKC1, PGF, RLIM, SLC26A2, KLRC4-KLRK1, JAG2, MECOM, MKRN1, TSPYL5, TMEM158, CORO7, SCYL1, GZMM, CDKN2D, PRCC, BATF, PARD3, CLDN4, STIM2, DUSP6,
CHAF1A, SDC2, RAB7B, FGF2, EGFR, RER1, IGF2BP3, TDG, MACROH2A2, PLOD1, MMRN1, RAB40B, ISG15, AVP, ADAR, SRSF7, RTN3, PTGES, TRIM29, SYT14, CRK, CITED4, TET3, KDM6A, TMOD4,
MT-CO2, UBXN2B, MAP6, SLC4A1, PTP4A3, PLAU, RAPGEF3, KRT1, ZNF143, CDKN1A, PDAP1, FRY, IL27, WNT3A, ARL2BP, SEMA4A, CLIP2, TNIP1, NMUR2, RND1, CALR, RBM14, HMMR, NINJ1, CYP2A6,
PNRC2, PAM, SMYD3, ERG, UBE2N, SNAI1, FUCA1, RRM2, CRTC1, PRDM14, AKAP4, ESRRG, EPS8L3, CENPX, HDAC1, IBTK, KCNH2, HDGF, UGP2, PDIA4, FBXO5, XPC, EPHA2, POLM, S100A14,
CCNG2, SALL4, SGCB, NPEPPS, FOXD1, MAD1L1, RMI1, HSDL2, KIF5B, TMED7-TICAM2, LAMTOR5, GSTZ1, HAT1, FNDC3B, ENPP7, GATA3, SLC22A17, ANO1, FH, KRT14, MAPK1, TRAP1, DDX46, RAD50, CMTM7,
KMT5C, MAP3K2, DPPA2, STAT5A, DBF4B, F3, P2RX7, FANCA, NEDD4, ZEB1, CD248, ANKS1B, DENND2D, CHEK1, NOL3, SMIM22, RERG, THRB, WT1, TLX3, TPM1, PSMD9, ABCC1, RFX1, H3C6,
CALCR, DARS2, OLIG2, CXCL10, RING1, SERPINF1, BAIAP2, DPH1, POC1B-GALNT4, PRPF38B, NOS1, GCK, ST7, ASZ1, HIC1, SLITRK1, SBSN, ST6GALNAC6, GALR1, HSPB7, KLHL22, APIP, CCNY, CASP6, MINPP1,
IER3, NECTIN4, HAX1, ANGPTL2, CD274, RPL32, MIF, LRRC32, PTOV1, RLN2, ANXA3, SPA17, TACC2, RABGEF1, MEIS2, MUC13, STMN1, POMC, DCTN2, CYP2C8, CSHL1, MTRR, RB1CC1, DACT1, CASP8,
MAP3K7, USP48, FLI1, GFUS, TRIM27, KLF4, DHX29, CDX2, CBX3, E2F8, TCOF1, KCNA3, ANG, PDE7B, LHCGR, UBE2E2, RANBP1, ZNF91, GPR87, RBP2, CARF, LRPPRC, HAS3, ADRA2A, SETD7,
SF3B6, BMF, GEN1, STRA6, SLC7A11, MMP16, MGAT1, OLR1, CYP2D6, ZNF253, HOXB8, WIPI2, POFUT1, PTPN13, PEMT, MRGPRD, ETV3, ANK2, PDCD1LG2, ESRP1, GNLY, HDC, IL18, ALDOA, LAMB3,
SQLE, CDKN2C, RPS2, PNPLA2, DUOX1, IL2RA, RIOK2, ICAM1, CDC25C, OGDHL, URI1, CTSL, TARDBP, PODXL, IL23A, PTPRM, CHD5, ARHGAP9, MINDY4, CCNK, NQO1, PDPN, PPP1R3A, NME1, TFPI2,
TWIST2, MT1G, POLDIP2, ROBO1, EBAG9, POLB, CYP2E1, PLXNB2, RHBDD1, TPO, CISH, RBFOX2, MMP3, TSN, HTATIP2, MAPK12, ESM1, NBPF1, RUNX3, ZNF501, ATG5, CDX1, PIK3C2B, BRF1, APOB,
RBM10, TIMP2, SIX1, ARHGAP21, FBXO45, KLF11, SLC43A1, SNX10, F2RL2, SIRT1, NENF, PTPRT, DEUP1, USP20, BMP7, EIF5A, NFIA, CCL21, DVL3, AQP3, SOCS3, KMT5A, BRIP1, ENTR1, TIPE3,
POU2F1, NOD2, SLCO1A2, ITGA6, RBP7, IFNAR1, FZD8, ALDH1A1, TYK2, UGT1A6, OPRPN, PAN2, NFIC, FBXL20, MLH1, GALT, GPX2, MFHAS1, RASSF10, NCBP1, UBA7, GRWD1, F2RL1, ZNF233, SNX5,
GPNMB, BRSK1, GATAD2A, EBP, SUFU, TCF19, CADM2, EIF1AX, GTF2H5, BCL2A1, TXN, IL31RA, CRHR1, RHOXF2, TFF2, LIG3, RNPS1, PRPS1, RPLP2, LGALS7B, NCOA3, SPINT2, DECR1, MDH1, IFITM3,
FBP1, TNFRSF10D, CCL17, HOXD3, AP2A1, COXFA4L3, TCHP, RAD17, DIS3, AIM2, RPL15, RAMP1, PDZD2, RPL7A, TUSC1, PTGES2, TFAP2A, MAP4K3, USP8, ROCK1, PCDH8, NDUFAB1, DNER, CIBAR1, IKZF3,
TAC1, SH3GLB1, RIPK3, ZIC1, GGT7, AAMP, CRISP2, ACTL6A, RPIA, FRG1, TEP1, TRIM28, SFN, PAGR1, MMP19, MAPK7, SKP2, ABCA1, RARS1, CA1, PAX5, C14orf93, KLK2, LGR4, ST18,
STAT6, WTAP, VEGFA, KLK13, PHIP, BCL11A, NOTCH4, PIAS4, FOXP4, HDAC3, ADIPOR1, PCDH20, MACROD2, SPHK1, PRSS21, KRT10, PLCB4, PROM1, DEK, DENR, SMAD6, NASP, HLA-A, RAP1GDS1, TTYH1,
GRB7, RSPO1, PYGB, IL17A, RPL11, FHIT, NOXO1, USP24, MLLT6, FEZF1, JAK3, TTLL1, LETMD1, TLR4, ARHGEF19, MTPAP, PTH, UBL7, RPN2, G6PD, KLK1, RBMX, TUSC2, TBP, TSPYL2,
CDK3, RAB39A, ILK, PHB1, HPGD, PSD4, CCNA2, ATXN1, DNAJB1, SEMA3B, SMPDL3A, RLBP1, CHAC1, NFKBIA, MED18, SLC5A2, EIF4G1, GLUL, MAPK14, TSC2, NUDT21, EIF4H, MAPKAP1, MARCKSL1, GSDME,
PCDH17, SOD3, ARNT, PSPC1, CHKA, HOXC11, TNFRSF10A, SOX9, KAT5, WAS, PAFAH1B1, VMP1, EPHA6, ZAR1, AHSA1, NOVA1, C10orf90, FLNC, MTR, HBG2, ABAT, TNFRSF1B, SCD, AHCYL1, GATA2,
NGB, TDRD1, ZBTB16, TTL, BLCAP, KCMF1, H4C12, SERPINE2, HELLS, VCAN, CINP, PON1, NPR3, SCAMP1, NET1, FFAR2, KLK6, PCDH10, CDC20, PADI3, HHIP, FSTL1, SIK2, EI24, FOXO3,
SEC23B, SPATA2, NKX2-3, PROS1, MRPS30, RORA, FBXW5, MUC3B, CA2, DIAPH3, CCL20, ZYX, LTA4H, DLGAP1, DCAF1, CYP2C18, FZD6, TMEM40, GPR180, MRGPRF, ANXA1, LIAT1, PRKD2, AMN, NGFR,
TCTN1, BRD4, ACSS2, RASSF5, EPHB6, CIT, NR4A1, HDAC11, DHRS2, MED15, APOC1, SHPRH, PTPRD, RPH3AL, REV3L, DDB1, CKAP2, EDNRA, TRAPPC9, ATP7B, NSD3, SF3B4, TNS3, SHBG, EXOSC5,
MOS, ERVW-1, RASSF3, ACR, PDGFA, AGR3, GTF2B, FPR1, STK3, SPG7, PTTG1, FBXO4, LGALSL, FERMT2, LGALS1, RASA1, MBD4, MCM2, NKAIN2, UQCRFS1, TGFB1, CENPU, GAPDH, RPRD1B, UBE2S,
FOXM1, SH2D1B, BARX2, BMP2, SLC27A3, FAT1, GMDS, KCNQ1, SAV1, CD14, SUV39H1, NFATC4, TGFBI, RGS22, SLCO2B1, GUCA2A, CHST15, BCAT2, SH3GL2, FABP7, PDIA3, NF2, PRDM9, FZD4, TNN,
GJB2, GCM2, TRIM59, CAPRIN1, SELENOM, FOXP3, ZNF292, MAZ, ELF3, VDR, SOX12, PCLAF, DDHD2, H3-4, TBX3, MUC5B, MYCN, CCNB1, RCBTB2, COPS3, IL15, SHOX2, ROR1, C5AR1, DMP1,
MAGEA1, HDAC2, SUMO1, NR1H4, ACBD3, AZIN1, GTF2H1, BANF1, SPOCK1, GSTK1, NELL1, CFD, BMP1, XCL1, HSPA1A, XRCC4, PPP1R1B, CYP2A13, ARHGAP8, INSIG2, DCXR, ADRA2B, IL33, COASY, USP17L24,
PDGFD, RAC3, ALOX12, PTPN9, CDK7, CT45A1, NAV2, GMNN, FZD1, ITIH1, ASAH1, WAPL, GLYAT, CORO1A, SLC5A8, PHF20, CASP4, NOTCH2, COX5A, ASPM, ATM, RUNX1, RHBDD3, RFX5, CXCL3,
PTGR1, RBPJ, TMEM88, MUC16, POLQ, SIX2, CYP1A1, KIF18B, SPARCL1, ZMYND8, WNT5B, ATAD2B, EMB, CAPG, LCN2, RETN, IL31, DMBT1, RNASEL, TSPAN12, APLN, PTPN23, TLE3, STARD3, TOX2,
ATP2A2, PRCP, DDX53, KIF15, WNT1, CDO1, BPTF, RNASEH2B, CDC25B, ELANE, IKBKB, NAT2, ZNF57, CDH4, CPE, BCAM, ARSB, GPN3, PRB1, CCR4, NUTM1, EFEMP1, TSPY1, POLR3D, DICER1,
TACC3, PKHD1, ADGRB1, SLC12A9, CTH, PPFIA1, MAP2K7, FOS, MNAT1, HYAL2, NEK2, LDLRAP1, PYGO2, HTRA1, BOK, BUB3, C1D, SEMA5A, GAS7, SNAI2, FAM43B, SDF4, NUP62, PDGFRA, AKR1B1,
NID2, PDPK1, SLC68A1, WASL, SRARP, PAX8, LRRC42, CNOT8, MMP15, YY1, CMTM6, UBE2K, KIF7, ROM1, CACYBP, NR2F1, CTSE, LARP7, PCK1, REL, NUMBL, TRIP13, PPP1CB, MADD, PPP1R1A,
BRAF, CYP2C19, EIF3D, FMN2, PVR, GAS6, RPS6KA3, ZUP1, NOP2, GADD45G, ESCO2, ETV6, PPARA, NUSAP1, RPTOR, HLA-B, ACVR1B, TSPAN1, VAV3, GPAT2, NTRK1, MLLT11, FTH1, RREB1, CYP20A1,
HSD11B2, H4C9, ME2, MBNL1, PDE3B, CSH1, CSTF2, TLX2, SMARCA4, CD74, DDX6, TAF1, ACAD8, EXO5, DEPTOR, KDM7A, WNT4, CSN3, SMURF2, RB1, HOXD4, XPO5, AVEN, CTSC, ANXA5,
WNT10A, RPP14, CTNNA3, MAP3K5, EEF2K, ENPP2, IDO1, MMUT, ZNF24, ANGPTL3, CXCR1, ZNF382, MAX, RAB7A, KLK12, TRIM31, TUG1, ILF3, NUTM2A, SCRT1, CCDC7, SCAP, DNMT3A, CA8, TRIM16,
RAB31, CHEK2, HOXA11, ZNF185, CDC42SE1, IPMK, PRDX5, FOXN2, RPL7, ACP3, UBR5, CETN1, AKR1C1, ADRM1, HOMER1, PRG4, TXNIP, ALX4, POPDC3, CD8B, CRCP, ITGB3, AKT3, SAT2, TNFSF14,
USP39, CHD1L, LLGL1, SLC35F2, MAFK, E2F7, NPC2, UGT2B17, P4HA2, COL2A1, ZMIZ1, PICK1, NR2E1, TNIK, SLC39A7, CNN1, CASK, H3C3, FUT3, SDC1, ARHGAP24, UCN, SFTPC, CNOT1, MRAS,
DLK1, MAPKAPK5, FZD3, RHOU, PPBP, CCND1, PLB1, PDLIM5, PPP2R1B, CD9, EHD2, CACNA2D3, USP46, GPRC5D, SASH1, ASPRV1, PGRMC2, CCDC88A, PIN1, OPTN, ESCO1, USP17L25, EIF4A3, RALGAPA2, TNFRSF14,
IL5, GH1, SLC12A4, CDK2, GLCE, KLHL21, ZIC2, CASP7, FLCN, UBA6, CASZ1, NPPA, CEACAM5, DYNLL2, ASF1B, ATAD5, COPS5, HSPA8, RAPGEF5, RRS1, MPP2, TRAM1, REM1, WNT6, CYLD,
WNK1, PITX2, CERS1, LONP2, E4F1, SLFN5, AKR1C3, ACHE, TENT4A, HNRNPL, ULK2, SDHAF1, LTBP1, KDM2A, MAT1A, ATG10, STS, ORAI3, FKBP5, TUBA4A, CKLF, SAFB, RASSF2, SEMA3A, NDC80,
CTNNA1, LTA, R3HDM2, MYO5B, MYCBP, TNF, LHX2, YPEL3, GSTP1, PAK5, KAT8, TIMP1, SLC6A6, LIFR, KCNH8, CLEC14A, PRR4, GNAI1, JAG1, DYNC1H1, PLCD1, PIWIL1, TRAF6, CIC, RAP2B
